Gene set: NH6 AUTONOMIC GANGLIA
Species: Homo sapiens
Database: Enrichr library Cancer Cell Line Encyclopedia
Set type: genes highly expressed in a cancer cell line relative to other lines
Resource: https://portals.broadinstitute.org/ccle/home

Genes (265):
DOK6, THSD7A, CACNA1B, RUNDC3B, SBK1, ACTL6B, GALR1, P2RX3, CHRM2, PDZD4, DCLK1, RGS5, TSHZ2, NHLH2, LHFPL4, HAND1, ALK, ZDHHC15, MAPT, PCDHB9, PAK5, LOC157627, LRRN3, HAND2-AS1, BEGAIN,
GFRA3, CALN1, MIR99AHG, MAB21L2, PHYHIPL, SLC10A4, PRIMA1, SLC18A3, SOX11, KCNC1, UNC79, PTCHD1, UNC5C, VIP, FEV, GDAP1L1, CUX2, TMEM100, ST8SIA2, NXPH1, ARC, MYCN, FGF14, KCNT2, DBH,
KLF3-AS1, MYCNOS, LOC100505760, SCN9A, GRM7, DCX, RIT2, ADGRB3, HTN1, INSM2, ASIC4, CYP21A2, TMEM108, TTC9B, CYRIA, SILC1, AP3B2, DPP6, PHOX2B, RTN1, RBMY2FP, KIF5C, TVP23A, WDR86, LOC728052,
RAI2, MAOA, NSG2, CHGA, NEFM, RORB, ATCAY, FGF10, GAP43, NBEA, ZFHX2, LOC100507194, LOC339975, FAM131B, TAFA5, NAALAD2, LINGO2, LOC100129845, HAND2, SMAD9, ZSCAN12, DUSP26, FRRS1L, ASTN1, CTNNA2,
UNC5A, ELAVL3, TRIM36, NPAS4, ATP6V1G2, UNC80, SYT4, ST8SIA3, IGLON5, JPH4, LOC100506068, SRSF12, MCRIP1, RNF150, PABPC5, SORCS1, SSTR2, RP1-177G6.2, RIMBP2, EDNRA, PLXNA4, CCDC3, LOC100507433, ADCYAP1R1, TENM4,
SPEM1, ZNF300P1, MFAP4, SH3GL3, PRSS12, RUNDC3A, LRRTM2, C11orf96, TMEM35A, SULT1E1, FAM163A, PCDHB4, NNAT, ISL1, NTRK3, SYN2, GRIA3, PRPH, ZNF536, FBLL1, SRRM4, OLFM3, PAXBP1-AS1, SCG3, SEPTIN3,
SYN1, ARK2C, LOC401176, NRSN1, ST6GAL2, SMG7-AS1, GNG3, SHD, EGR4, PAK3, RBMS3, FLJ45983, KLHL13, MTCL3, LOC100379224, SIX3, MARCHF11, MTNR1B, YPEL4, ZNF471, TAGLN3, MEIS3, FAT3, ZNF821, LMO1,
NCAN, DCHS1, LOC100506108, GUCA1A, LOC100507575, PHOX2A, CLIP3, THADA, STMN4, GARNL3, NUDT10, PLD5, LOC283731, TMEM169, SGIP1, EML5, DDX25, SLC7A14, HTN3, C14orf39, GABPB1-IT1, MATCAP1, KIF26A, CRMP1, MYT1L,
DDX1, CEP44, TMOD1, PCDHB10, PCDHB14, RPH3A, ZNF704, ARHGAP36, NRG3, RNF112, BSN, CBX2, PPP2R2B, HFM1, TSIX, ZCCHC18, DGKI, CLVS2, ZNF599, SLC6A2, SULT1B1, RUNX1T1, SCN3B, MAP6, GALNT16,
PLPPR5, H3-3B, POPDC2, ELAVL4, DLGAP2, DACT3, ZNF660, CHRNA3, CELF4, GPR173, NLGN4X, SLC1A2, TFAP2B, NPY, SLIT3, TCEAL7, IGSF9B, TMEM151B, MAB21L1, GRIA2, PCDHA9, GPRASP1, SNAP91, GPR22, TLX2,
PHF21B, ADAMTS17, GFRA2, ODAM, KIAA0825, RIPPLY2, GAL3ST3, LRRTM4, NRXN2, STMN2, CCDC177, DNAJB5, NXPH2, DPYSL4, PDE2A
